Cell type: Myeloid cells, Muscle
Species: Homo sapiens
Database: ScType database
Tissue: Muscle

Expressed markers (15):
- CD86 (CD86 molecule)
- CFP (complement factor properdin)
- CYTH4 (cytohesin 4)
- FCN1 (ficolin 1)
- FLT3 (fms related receptor tyrosine kinase 3)
- FOLR2 (folate receptor beta)
- HLA-DQB1 (major histocompatibility complex, class II, DQ beta 1)
- IL10RA (interleukin 10 receptor subunit alpha)
- JAML (junction adhesion molecule like)
- MNDA (myeloid cell nuclear differentiation antigen)
- MS4A4A (membrane spanning 4-domains A4A)
- MS4A4E (membrane spanning 4-domains A4E)
- MS4A6A (membrane spanning 4-domains A6A)
- P2RY13 (purinergic receptor P2Y13)
- SMIM35 (small integral membrane protein 35)
